D-2-hydroxyglutaric aciduria 1
Homo sapiens, GenCC gene-disease validity submissions

Identifier: MONDO:0024554

Genes (1):
- D2HGDH (D-2-hydroxyglutarate dehydrogenase): strong (autosomal recessive, Labcorp Genetics (formerly Invitae)) PMID:15070399 PMID:16081310; strong (autosomal recessive, G2P) PMID:15609246 PMID:20020533; strong (autosomal recessive, PanelApp Australia) PMID:15609246 PMID:20020533
